Disease: Noonan syndrome 12
Species: Saccharomyces cerevisiae S288C
Database: Alliance of Genome Resources disease annotations
Description: A Noonan syndrome characterized by macrocephaly, facial anomalies including hypertelorism, downslanting palpebral fissures, and low-set ears, and other Noonan syndrome features that has material basis in heterozygous mutation in the RRAS2 gene on chromosome 11p15.2.
Identifier: DOID:0112170
Synonyms: NS12; RRAS2-RELATED CONDITION
Parent terms: is a autosomal dominant disease; is a Noonan syndrome
Evidence codes: IEA electronic annotation

Associated genes (2):
- RAS2 (Ras family GTPase RAS2): implicated via orthology, IEA based on RRAS2 (Hsa)
- RAS1 (Ras family GTPase RAS1): implicated via orthology, IEA based on RRAS2 (Hsa)
